# renal corpuscle

Organism: Homo sapiens
Source: Harmonizome dataset TISSUES Curated Tissue Protein Expression Evidence Scores
Set type: tissue
Association: protein-tissue associations by integrating evidence from manual literature curation
Measurement: association by literature curation

A mass of arterial capillaries enveloped in a capsule and attached to a tubule in the kidney. (BRENDA Tissue and Enzyme Source Ontology, BTO_0000333)

Genes (25):
- ZFHX4 (zinc finger homeobox 4)
- WNT5A (Wnt family member 5A)
- XRN1 (5'-3' exoribonuclease 1)
- ATP6AP2 (ATPase H+ transporting accessory protein 2)
- SERPINB7 (serpin family B member 7)
- TRIM46 (tripartite motif containing 46)
- VEGFA (vascular endothelial growth factor A)
- SLCO3A1 (solute carrier organic anion transporter family member 3A1)
- ARHGEF10L (Rho guanine nucleotide exchange factor 10 like)
- DIAPH3 (diaphanous related formin 3)
- ELAPOR2 (endosome-lysosome associated apoptosis and autophagy regulator family member 2)
- AQP1 (aquaporin 1 (Colton blood group))
- PLAU (plasminogen activator, urokinase)
- PEAK1 (pseudopodium enriched atypical kinase 1)
- SLC30A4 (solute carrier family 30 member 4)
- ARHGAP5 (Rho GTPase activating protein 5)
- WDR81 (WD repeat domain 81)
- DOCK7 (dedicator of cytokinesis 7)
- OSTC (oligosaccharyltransferase complex non-catalytic subunit)
- C1orf198 (chromosome 1 open reading frame 198)
- GFER (growth factor, augmenter of liver regeneration)
- NAA60 (N-alpha-acetyltransferase 60, NatF catalytic subunit)
- PGM1 (phosphoglucomutase 1)
- P2RX5 (purinergic receptor P2X 5)
- SLC16A4 (solute carrier family 16 member 4)
